SRF (serum response factor) (part 3 of 4)
Homo sapiens, TFLink, small- and large-scale evidence

Targets, continued:
ZSWIM6, TTI2, PRDM15, POGZ, PAQR4, ELL, CPAP, ARHGEF11, ITGA10, B4GALT4, CEBPD, PYY, MIER2, PYGO2, ATP5MJ, CCBE1, SPINK8, HR, USP4, VRTN, ABCC4, ZNF546, CSNK1G2, SWAP70, PTPN9,
MAP3K10, FGF18, PDRG1, ATP9B, DDR2, CDK11B, DEXI, SMAD2, TNFSF14, AQP10, DNAAF9, LBH, CEP57, UAP1L1, CLDN5, EXD2, RNF225, PPP2R2C, PHLDA2, HTR7, IDH3A, STK3, GLTP, PRKCI, CANT1,
VPS18, RSL1D1, CAB39L, PAX1, AP1G2, PMEPA1, SNX10, TM9SF3, GP2, STARD7, KANK2, CCND3, HACL1, FLOT2, RPS29, EXOC7, GDF15, ERMP1, FBLN2, SLIRP, C2CD3, SYNJ2BP-COX16, TOMM22, VSIR, NAT14,
PPIL4, ZKSCAN1, PM20D2, KCNT1, SERPINC1, ZNF540, METTL2A, SRXN1, EIF2AK3, HINT3, IRS4, CCDC127, LIMCH1, CARHSP1, BCAR3, SLFN12L, TMEM170A, DNAH7, TTLL13, NFYC, SYPL1, GNMT, TMOD3, CCNO, EEF1E1,
BIN1, TMEM161A, MICAL2, FTCDNL1, TRAV41, CDK7, BOC, KANSL1L, C1orf232, FAM120AOS, NXPH3, RNF19A, FBXO34, ZSCAN30, SELPLG, MYO1E, CDV3, MITD1, TUBA4B, SYCN, PRORP, LMBRD2, PDE8A, IL1R1, ATP8B2,
FRMD8, ENPP5, CCL25, PTH1R, JAG1, LMX1B, VASN, KLHL38, TEN1, ANGEL1, TRPV2, FAM110A, ELOC, CREBRF, ZBTB34, EYA1, NAB2, SFMBT2, NAA38, DVL1, ASB17, ZNF577, IFI6, ECE1, SP5,
DAP, AMMECR1L, KCTD16, IDNK, FDPS, MYO18A, SP140, LDLRAD3, TPRN, NLE1, HELZ2, MRPL23, TOR2A, CGB1, TIMM17A, PUM2, SLC35A4, PPP1R7, SEC24B, COX7A2, CPLANE2, CLPTM1L, PHF7, CCDC174, OLFM3,
UBAP2, SMIM10L2B, NKAP, PSMC3IP, PTP4A2, ANKRD28, SRP68, ULBP2, HNRNPR, HIPK2, VSTM2L, NEIL2, FGF13, TRBV27, ATP6V1H, LRRC71, CHRNA4, RPL3, CNTRL, RPL23, EIF4G2, PTGDS, ZBTB7C, LMBRD1, TNS3,
NELFB, CRK, TRIM41, ZNF274, CCDC198, EZR, AHCYL2, SLC6A4, PDGFC, GMFG, MAFK, MTR, BCKDK, UFD1, PRPF6, RDH5, ZNF30, TARDBP, TADA1, B4GALT7, CFAP410, MTDH, ATP1B1, GINM1, TNS4,
DRD4, H2BC17, SPATS2L, PAK1, COX10, EGR3, AMDHD1, TMEM242, SLC25A53, RPS19BP1, OSGIN2, UMPS, GATAD1, CDKN2C, PTDSS2, FGFR3, MMS19, MAP2K2, SHC4, GOT1, SLC38A12, SON, ICA1, LMAN2, LGI3,
SFPQ, OSBPL6, STARD4, SOCS2, IGSF3, MAPK14, TTC31, ALYREF, ANKRD50, DNAAF3, HDGFL3, GGA1, ESS2, SIN3A, H3C1, SMTNL2, PNPLA8, FAM216A, ATP4A, FBXO9, RBM18, STAG1, CLCF1, HSPE1-MOB4, PPP2R3B,
SNAPC4, GTF2H5, CFAP100, CD200R1L, ZNF502, INPP5E, SMIM19, FAM221B, PKIG, PCGF3, POLA2, KIF6, RPL7A, ZCCHC4, GSPT1, GNB5, F8, PNPLA6, TPM4, IFT27, PPP1R3D, MEGF10, U2SURP, PYHIN1, MAP1LC3B2,
CAPNS1, GNA14, GOLGA8B, TBX6, MAX, TREX2, RUNDC3A, EIF2B3, UBE2N, SEC62, ISG15, NKAIN4, CD248, DNPEP, TAOK3, SOFU1, MICU1, LBR, PCYT2, PSTK, GDA, NR2E1, TMEM213, TRGV1, LPIN3,
UNC45A, MKNK1, SRSF6, SERPINB1, S1PR2, SMIM30, IMPDH2, FAM227B, OCSTAMP, MICALL1, MTRR, GPR160, COMMD2, QRSL1, HIRIP3, AMD1, NCK1, INHBE, C2, CUL5, ING1, CDH2, TTYH1, NRIP3, MEIG1,
MCU, RAMP1, NUP107, DCLK1, PRCP, RBM45, GSX2, RABGGTA, SDF2, MAP3K15, KLF16, TLE1, DSTN, REEP5, VEGFB, ZNF195, TMEM258, PRDM2, KIF3A, TAP2, FAM20C, MT-ND1, PUM3, TIMP1, SPATA31G1,
RNFT2, GAB2, PHOSPHO2, GPBAR1, RNF151, MTSS1, RARG, CHTOP, ADPRH, STAG3, TRIM4, ABCD3, TCF12, CRLF3, HSPH1, COX18, NDUFV2, MYO1C, UBE2J1, CAMK1, SPRR2D, TRAV5, TRIM66, UTP14A, MRGBP,
DYNC2I1, KDM7A, NRN1, NRG3, TBC1D12, DCXR, RAD51AP2, RIPOR1, RAB11FIP3, NPM3, C1QTNF2, PWP1, CASKIN2, TOLLIP, INTS9, NXF3, DNAJC24, P2RX2, CASP4, PAIP1, B2M, ZNF432, ZNF444, ZNF202, NME4,
USP8, C6orf89, PTGES2, TTC27, TST, BST2, SGSM3, SIK2, CYB561D2, ADAMTSL2, RXFP4, UBA1, SMPDL3B, MED28, ZBTB44, DZIP1L, HPS4, TRIM17, RPS6, NMUR1, TRIM14, AP1AR, CLDN6, ZNF891, FANCE,
VPS50, L3MBTL4, NEURL1B, OSTC, PSIP1, SMYD3, ATG7, KIAA1549, LRRC42, AFDN, IGLV9-49, RADIL, FADD, ZNF551, PLA2G6, COMTD1, SACK1F, AFTPH, RNF111, C11orf24, TELO2, ZNF596, ZNF200, MYO16, LAMA4,
MYO1B, XRN2, KIAA1217, DYNLT2, TET2, MROH8, SLFN13, WDFY3, TRIM37, NALF1, TSLP, GMNN, SYMPK, GRM1, HNRNPC, UBA5, DENND2B, EFEMP1, GTF2I, TLE2, CCDC73, SRPRA, TRIM21, MYZAP, GATA6,
RSPO2, GPRC5C, BTK, PRDX3, CHCHD4, TSSK3, MED27, CHD1, SUPV3L1, ARHGAP32, PAAT, CPXM1, CERK, CFAP96, PRND, PGAM1, NCR2, PIEZO2, SMURF2, ACVR1, EGR2, PPP2R5C, ITIH3, PLCB2, CAPN8,
PROX1, ANO3, CYSLTR2, SLC1A2, DLEU1, RGS20, HMX2, ATF1, CCDC12, STARD3, SNAPC1, FBXW2, TPM2, XPO5, BEAN1, SALL4, SH2B1, CPSF1, MGAT5B, BTG3, TRGJP2, CHAMP1, EPHB2, CIAO2A, TBL1XR1,
GAS7, CUEDC1, NKX3-2, ZNF664, SCAPER, S100PBP, HGH1, IRX4, C1QTNF6, ZBTB5, ADAMTS18, RPS10-NUDT3, USP14, ZNF181, TBX1, ABHD12B, STC2, TRAJ21, DR1, ARHGAP33, RCSD1, IGLV1-36, BRINP3, NPFFR1, NCAPD2,
RAB10, LARGE1, ZNF579, TMCO1, PEDS1-UBE2V1, MTCL2, KLHL3, LCA5, ARHGAP10, MARCHF5, PARM1, ZNF800, SLC43A2, PAG1, B4GALT1, FBXL19, CXorf66, WBP1L, PIK3AP1, ATP6V1G2-DDX39B, ANKAR, TRAF1, FRAT2, TRIM2, RER1,
PSG4, SIDT1, TLE5, ERGIC1, LRRC8B, MFAP4, THAP12, CAND1, ZNF268, LRATD2, PSTPIP1, TMEM39B, NIBAN2, CHD6, NRIP1, LTF, TIGD4, PGBD5, UBR2, CHD9, TAFA2, PRADC1, TMEM123, CMC4, RSKR,
NDUFA11, CHD4, NUBP1, ESPL1, COTL1, GCN1, CPPED1, MSH5, FTL, ZNF397, GLOD5, CDC6, BCL3, ZNF146, ORC4, TMC5, CEP135, PTPN5, PEX6, CEP19, ADAMTS14, KRTAP2-3, ADGRL1, PRPF31, TFEB,
TOGARAM1, TP53INP2, IGLV11-55, TPM1, CCDC77, APTX, MARVELD2, RXRA, LCP1, MAU2, CLCNKA, SF3A1, LRPPRC, RPUSD4, SLC4A3, RNF31, NTS, RTL6, ARPP21, PSD4, RHOC, SGPL1, SLC22A16, PPP1R16B, CFAP126,
ANKRD24, YAE1, SLC35F6, PIR, RAB4B, SLC27A3, URB1, DMAP1, E2F2, ARID3B, LONRF1, NOC3L, ARHGAP26, USP54, SDR42E1, THBS4, SGO2, KCNK15, MESP2, STAG2, IGHV1-3, SIGLEC10, GPATCH3, SRSF2, CBX6,
NDUFA2, EXOSC8, SHOC1, TOP2B, SNIP1, CFAP298-TCP10L, SCFD2, TRMT9B, CHFR, PIP4K2A, KRT80, COG5, TMEM132B, NEURL3, PTGR2, CARMIL1, ARL3, ZEB1, SLC22A11, INTS6, CHCHD3, NR4A1, INTS10, PDZD11, DIMT1,
TANGO2, CCDC7, KRTAP3-1, CCDC88A, TSR1, ACAA2, IRX6, CNIH2, PRAME, VPS13C, ADAM28, CNN1, CDAN1, CELF6, MYNN, PCSK2, CYBRD1, RBM10, TP53I11, PLCB4, STXBP5L, PLAAT3, ZNF721, BACE1, GARIN1B,
POLR2D, CLIC2, BTBD18, ALOX5, ZSCAN23, KCNK1, RPS21, VMP1, SPECC1L, TNFAIP1, PAFAH2, MCM10, NPR1, GIT1, CHAC1, DPH1, MAP3K7, RFWD3, ATP6AP1L, CDH12, SNRPD2, NKAIN1, ZC3H11A, SLC8B1, NAA40,
TMEM108, KIF13A, RALBP1, CCDC196, WDR70, HEXD, CABLES2, PDE4A, EPC1, YIF1B, CELSR2, RELCH, CRYZL1, NKG7, DRC12, ZNF136, NRSN2, PTK2, MKRN1, RPE, BZW2, SAFB, CXADR, RNF185, GALNT11,
TMEM230, SARDH, SERPINB9, ANO6, CENPU, TMEM129, WNT3A, SYNDIG1L, SMIM15, MBOAT1, CCDC69, MAP2K5, C19orf85, ACBD5, ZNF620, FURIN, CEP112, LRRC1, MED8, ALKBH6, SLC36A3, PCDHB15, QTGAL, TK2, TBC1D17,
TFAP2A, RRAGB, PPP1R18, RNPS1, H2BC12, TIMM13, TSPAN10, SCIMP, NPIPB2, DEFB123, C5orf46, ZFAND4, CCDC51, PHYH, LZTS2, CCER1, TRAV8-2, NMD3, PPP2R2B, RNASE8, PIGB, TMEM222, ELOVL5, MTERF3, GAL,
EZH1, NEGR1, ZNF365, RBBP5, DRC10, ZNF566, DCTN6, TIPIN, FAT4, BCL2L1, ATP6V0A1, PLBD2, RIPOR2, RAB18, LHFPL5, SPCS2, C5orf34, MTNR1A, ZNF75A, EIF3M, SORL1, LHX6, FKBP7, USP49, TTLL6,
TMEM109, ACTRT3, PPP1R3E, RGS5, NBEAL2, TCERG1, SLC6A3, CHST14, URB2, ZNF211, CCDC39, SCG5, DYNLT3, TMEM33, LIFR, TBCB, SULT1A1, GNE, VSNL1, CNTN4, SSU72, TXN2, MDH1B, HCLS1, LUC7L2,
HLA-DMA, PRELID1, SQSTM1, GLI4, DNAJC11, PTPRA, NANOS1, SEPSECS, ZNF879, CCT3, SESN2, DHX16, IL18RAP, DDIT4, LHFPL4, ZZZ3, AKR1C3, PDCD4, TRHDE, RPIA, LATS2, FAIM, F2RL3, PRCD, TIMM8B,
SMC2, EIF4A2, SRRD, BPIFB2, TMEM131L, RSPH1, SMPD3, GAPVD1, CA9, HOXB2, RPS8, VIM, CHMP2A, C15orf62, PTS, AKIRIN1, DDA1, CCDC43, PDE12, RNF103, IFIT1, ZNF185, SMARCA2, POMK, TRAPPC3,
LRP4, SMIM5, ZBTB18, TXLNG, ALG10B, TUBB, TYW1, DHRS13, POLR2C, PCDHB14, RBM19, VKORC1L1, LCOR, APC, MIB2, KCNA4, NCOA1, CPSF2, SPRR1B, ENO4, TXNDC16, B3GLCT, RNF148, UBC, KIAA0753,
B4GAT1, TGFBRAP1, SLC6A1, DUSP8, RTRAF, FDFT1, GRHL1, NFKB1, CNTROB, PEX10, NHERF1, ZMIZ1, ISL2, BICD1, OAS3, MGAT2, CCDC47, CIB2, MAPK11, ZDHHC1, EFHB, OSCAR, SH3GL3, WASL, TTC23,
PDZD2, METTL8, IRF4, ZSWIM5, FBXL5, CCDC192, TTC38, MSH2, STAU2, SERPING1, REEP2, SCCPDH, LMNA, CDIP1, OSBPL9, DAGLB, EXT2, ZNF254, SLC30A6, POM121C, ISCU, PUS10, PALM2AKAP2, SLC2A10, DLX5,
ZNF615, SH3PXD2B, HIF1A, CAPZB, SPATA2L, FTCD, MED18, UBAP1, TAF3, ARID3A, SMG5, ZNF653, FIZ1, CARD14, NINL, ARL6IP6, MMACHC, ANKRD37, SMC6, PDCD6, RNF121, PTPRU, ZNF26, HECA, SLC51B,
POLR1G, RHOBTB2, SYT10, FOXJ2, ZCRB1, IFT74, ZNF696, PGM5, PLD5, CEP72, IL17RC, MED26, ATP5IF1, PPARGC1A, SCAMP1, ARHGAP45, RNF138, ERV3-1, PPP1R3C, FBXO3, TSPAN6, EFCAB10, ARAP2, OTUD4, CCDC171,
CBX1, XPNPEP2, NAA50, SF3B3, METTL14, TRIM25, LRRC23, F11R, COL4A1, SUN2, VKORC1, DAZAP2, PGM2, CYS1, KLF2, CWC22, C17orf75, FAM3A, TMEM121, AIF1L, LARGE2, CDIPT, CNIH1, CSF2RB, TTLL1,
EVA1A, CHRNA5, FAM151B, ZNF100, PLK1, SHISA5, CHMP2B, TRMT10C, TMEM223, ARMC8, MARCHF10, GPS2, GNAT1, ZNF589, SEMA6B, RTN4IP1, DFFB, JUNB, MORN2, IP6K2, CXCL11, RAB1B, PFAS, PLEKHH2, SLC33A2,
DEPDC1, LEMD1, CFAP46, NOVA2, SNX3, SNTB2, DPH2, TMEM43, CNOT10, RNASEK, ARF3, SMARCAL1, GBP2, NSMCE2, SUSD5, NFATC2, TUBAL3, PLEKHA6, TTC9C, TRPT1, RASL12, ABLIM3, TAGAP, C20orf202, PPIE,
TNNC2, ACTR3, CAMK4, KDM3A, MAPT, ACTG1, PCDHGA2, EBI3, PTER, MBOAT2, WHAMM, JTB, HNRNPA0, IL17D, RPN2, IDH2, RBM20, PRKCQ, LDAF1, CYGB, EIF2S2, FDXR, PIERCE1, CCN1, PPP5C,
JMY, ANAPC16, FGF20, ARHGEF6, DLX6, BDH1, ZFAND1, ERRFI1, C1R, GUK1, FAM193B, DERPC, COL15A1, FCMR, MIB1, NOL12, CCNF, PHACTR3, RACK1, EFCAB6, TSACC, LTN1, ACAT1, USP7, HTR4,
NUP62, ZNF572, CCL15, SLIT2, NUBPL, PFDN5, NLRX1, RPS6KA2, ABL1, ATP5PF, SMIM43, CSRP2, ZFP90, TEAD3, GPX8, GLTPD2, SMC1B, ABHD2, MAGI1, SLC31A1, ATP6AP1, SHC3, VEGFC, EPHB1, TUBGCP3,
SH3YL1, BCAP29, ABCG1, KDM2B, ACOT11, ITGB8, IFT70A, MYOM3, ADGRA3, EVI5L, KLHL35, GSDMD, CHRDL1, DEPDC1B, SIPA1L1, ATAT1, BKGD, APOM, PLEC, ETFDH, EIF4E3, KCND2, FLVCR2, U2AF1L4, TSPAN15,
AAAS, MANBAL, ZC3H6, KCNQ4, PTBP2, RMDN2, ROR2, SUOX, EEF1AKMT4-ECE2, PNN, HSPBP1, CLIC4, ASB13, NDC1, DNAJB6, SLC4A5, MED14, SEMA3C, CEP89, ASH1L, TBCC, PLAU, SIGIRR, TRMT61B, RBM4,
MNAT1, NOXA1, RPL10L, RBSN, SLC12A5, HERC5, NSUN4, C6orf62, CASP7, HSPA2, KIZ, ZNF287, TRIP12, CCND2, PEPD, ARL14EP, PMAIP1, ADAMTS17, CLDN18, MALT1, ATP5PB, TEX30, NICOL1, SLC71A1, PLD3,
HACE1, EXO1, KCTD12, HBQ1, ITGB7, RAVER1, PEX16, LAD1, RSL24D1, CYFIP2, NCF4, SEC22C, CNTFR, ECHDC2, KIAA1614, ZIC5, DMC1, ZNF843, TTC9B, CCDC85C, CLIP1, EIF4A1, XKR9, CRTAC1, ORMDL3,
TATDN3, PRR9, MYBPC1, ODC1, CCDC30, CD59, SNRNP35, PEA15, MRPL11, CALN1, STEAP1, MTLN, MKLN1, CAPN15, CORO1A, ZCCHC10, SCAF1, RALY, KIAA0319, TBC1D19, BCL2L15, TRAV12-1, SDHA, PAK4, NDC80,
FGD1, SHE, NOAZFP, TDRD10, PSMG2, GJA4, PGD, LMNTD2, CFTR, NPHS1, RIF1, CPSF3, LYRM9, F2RL1, ARFIP2, LRRC40, IMP3, PRP4K, NDUFAF7, TMEM116, DDX60L, NODAL, H2AZ2, MTIF2, TRAV2,
SLITRK6, TOX, MGAT4B, BIVM-ERCC5, ZNF583, OXTR, SDHAF1, MBD3L1, PABIR3, ABCC1, IBTK, CSNK1A1, DTX2, H2BC4, MINDY3, GLRB, TLCD1, MBIP, PDLIM7, TIPARP, ENTREP3, HNRNPUL2-BSCL2, PRRT1B, ESR1, UBR1,
HDGFL2, RPS11, PRPF19, ELP6, RMND1, RELT, RAD9A, LHFPL2, AJM1, PPARD, TMTC3, MANSC1, MAP4K4, STRC, SUN5, LRFN2, USP37, BABAM1, TTC34, IL27RA, PRPH, CATIP, RSPH10B2, DIXDC1, SRP54,
LAMB1, MRPS25, ZNF558, TMEM200A, CDR2, SPATA12, SCAF11, MDFI, CD47, MAP2K6, MAPKAP1, NDEL1, FAM221A, SACK1D, TRIP6, TIMCC, NUCB2, FNDC3A, CD226, TEF, AHSG, ALS2, KANSL3, CDKN3, AMIGO1,
ANKH, TMEM243, TAF9B, ZBTB9, CARF, EPHA6, ACVR1B, ORM1, CABLES1, SPATC1L, PFN1, NUSAP1, CLASRP, COA5, GNPDA1, EXTL1, ABTB1, TRIM8, ANAPC15, ELAVL3, ADPRM, PITPNM3, STRN3, MMP16, PIGO,
NDUFS5, AFF2, GRK2, GATB, MCMBP, TRMT1L, OGFOD3, EFCAB14, IFITM3, SMOX, PCMTD2, MAP1B, SEPTIN2, EIF3F, PCMTD1, U2AF1, ECPAS, CPA4, PRKAB2, SYNJ2BP, DCTN1, NOL8, HSPB9, CWF19L1, UBXN2A,
ACTR6, ETFA, LAMB3, SOCS6, CPEB3, COA3, ZNF775, F13A1, C18orf21, FUT4, MPHOSPH9, APAF1, ORC3, C8orf76, RFPL2, SPR, DNAJB4, LRRC24, CIB1, SPTBN4, ZIC3, JPT2, HMOX2, SETD6, ODAD3,
TGFB3, THOC6, HMGN2, ATP11B, ZNF343, RPA2, SLC17A3, CTCFL, AFF3, APPBP2, PIK3R3, RD3L, AP3M2, BTRC, NUP160, CEBPG, UQCRC2, MTHFD2L, ADGRA2, IRF2BPL, ZNF222, ANKRD23, TMTC1, CT62, DENND2C,
ASTN2, AGPAT1, KDM4C, DBNDD1, EIF4EBP3, PLEKHG2, SCAP, PXT1, LACTB2, FKBP10, CCNDBP1, OSBPL8, IREB2, EIF4ENIF1, H2BC15, MARVELD3, TMUB2, SORCS1, PHF21A, ZNF598, ODR4, PHLDB1, ARIH1, SMAP2, CHP1,
TMEM37, ILDR2, ATP8B3, PAPSS2, SNRNP25, NUDT16, HLA-B, FAM227A, SSR4, MAFF, IKZF4, AIPL1, IRGQ, MYH9, TTI1, STEAP1B, SAMHD1, CCDC194, KCNS2, PLP1, C11orf96, VWA1, ACKR2, PNMA2, PABPC4,
GASK1B, SYT6, ADRA1D, CNST, DRG2, CFAP69, MTM1, WDR93, ACKR3, PCDHGA8, GRINA, GNAI1, TMEM65, MMGT1, EIF3H, PLEKHA8, CD5, DMBX1, TLE4, PLK2, GTF2IRD2B, KLHL42, HNRNPL, BPHL, CHEK1,
SMC4, SLC25A38, EPS8L1, BTBD7, DDI2, LGR5, LRRIQ3, FGF9, SESTD1, CISD2, RPL36, ATP5MC1, HOXD9, LRRC4, TJP1, RPS27, AGBL3, RXRB, FGFR4, CCNI, ZNF518A, G3BP1, CALHM5, RNF10, HCFC1R1,
C1orf210, CD48, CHIC2, PCIF1, CNTN2, ELP1, SAR1A, TMEM126A, PHRF1, DIAPH1, DUS2, SNF8, CCDC66, PHTF1, PRKAR2B, LEAP2, TRAPPC2L, MAZ, MOB1A, TBC1D5, DOK1, SLC16A12, CTNNA3, ATXN7L3B, PRIMA1,
TMEM237, WASF1, PIPOX, ILK, MFN2, CFAP36, MTF2, NABP1, PDE6D, TMEM175, POFUT2, ARHGEF3, CCNK, LRPAP1, NKTR, TMEM259, ZNF852, OSBPL10, ALDH6A1, EXOC1, PRSS22, CEP43, TMEM221, KGD4, RNF24,
DLG5, C3orf52, SCNN1A, SRGAP2, ZNF584, HERC4, TTC6, TAF6L, PLA2G4F, PRPSAP2, NPLOC4, GEMIN4, WDR3, LPCAT1, HSPA13, TESK2, OXSR1, CHCT1, NKD1, ITGA2B, FAM161B, TDG, TOX4, TLR7, ACLY,
MED15, CREBBP, AIFM1, OXCT1, BLOC1S6, RPAP1, NR2F6, EBP, KLF15, ACTB, PCED1B, TRPS1, DEDD, PTGDR2, ADAM10, FBXO25, SHANK2, KIF21A, ALKBH7, COPS9, RICTOR, FLRT3, CORO6, RASSF8, DCUN1D2,
AMOTL2, MINPP1, PIK3R4, TEDC2, DNAJC28, PTPN11, FAAH, UBE2Q2, ZC3H4, TNFRSF13C, FRMPD1, CCDC121, FN3K, HAUS3, KIF15, CMTM5, SLC6A13, TMEM128, SF3B2, LPCAT4, ABHD18, PCDH17, FRRS1, PRIM2, ZNF468,
CHI3L2, EID2B, MTRF1L, WDR5, PYGB, VCF2, MANF, NCOA2, LYPLA1, WASF2, LAMA1, DYNLRB2, PAN2, LCA5L, HECTD1, PAPSS1, KCNK7, GPT2, KCNQ1, RBL1, DYNLT4, SEPTIN1, BCKDHA, NTM, SMARCA4,
UFM1, ETNK2, OXGR1, TMEM138, NFYB, RTL8C, MZT2B, PITX3, DPCD, FAM219A, PRPF40B, CAVIN3, TRAV13-1, DCTN4, FZD3, LACC1, ZXDC, PRPF38A, PRR35, KHDRBS1, TTC14, PKP4, CCAR1, NEK10, VPS37C,
ZNF521, ANO4, EMCN, TRGV9, ABCC12, GP1BA, TERF1, PSD, FPGT, CCDC190, LIMK1, L3MBTL1, CNN3, CTTN, SEPTIN4, ARF4, XKR6, ZMYM3, KLC4, STK32B, NSUN2, GRIK3, SIGLEC15, CES2, GABPB1,
STPG3, IQGAP2, VSIG8, BRD1, SUPT5H, BLOC1S4, HACD2, AXIN1, SLC35E2B, NLRP1, SLC71A2, HEATR5A, C1QL3, BMAL2, SPIRE1, EVL, ATP10A, FGFR1, IMMP2L, SUGP2, PKN2, DNAH10, ASDURF, CIAO2B, ZNF79,
FCRL2, PITX1, FCHO2, PROK2, OSBPL2, DOCK8, TMEM201, VPS29, GPCPD1, SDF4, ZNF578, TOP1MT, NSA2, MIA, CRIPT, PRR16, PCDHB7, ZFAND2A, GAS1, CCDC3, WDR24, KCNJ5-AS1, SELENOI, MALL, VAMP7,
CATSPERG, CTDP1, COQ2, CSMD1, ITGA3, CCDC149, CCDC117, RNF115, ITK, PKMYT1, RFT1, HEY1, SHROOM2, ATAD5, CLCN5, DTWD1, SRPX2, FHIP2A, GCH1, NECTIN1, TMEM263, TMEM134, RPS14, VPS35, RNF208,
GPAT4, TSG101, SPAAR, SLC25A29, KCNN2, MAP4, LY9, PAXBP1, TRIL, METTL16, SLC68A1, ASB3, LYSMD4, CHMP7, ARRDC4, B3GNT2, H3C15, IGSF22, KCNE4, MACROD1, SGK1, REXO4, DENND3, HJURP, LRRC32,
NEMP2, FAM182B, DDX19A, GULP1, CTNNA2, ZNF609, FAM184B, IVNS1ABP, AP5S1, TYK2, NTRK1, ADAMTS15, RFXANK, PRR5, PELP1, PHLDA3, TTF1, MTFMT, RALB, PODXL, TCAF1, ERCC2, CACNB2, SPIN2A, DOLK,
TMEM170B, CFAP263, ZNF280D, TBCD, COLGALT2, FGF4, WDR77, RAPSN, ESYT1, APOB, TMEM141, MSX2, FOSL2, TRAPPC6A, TMEM254, CPEB4, GPR3, DCAF4, MARK3, BMP4, VWDE, CFAP68, SLC24A4, ST8SIA4, ERG,
GZF1, ST7L, RND2, INSM2, MME, SMIM10L2A, BCL2L14, SMAD3, CCR5, ZNFX1, UBA3, COMMD1, GJB6, EPS8, NRG2, TMEM44, CC2D2A, MMP17, PCP4L1, CILK1, RAB40C, ANKRD36, CLTA, CTSC, CNNM4,
GNA12, C14orf93, THAP8, CEMIP, SNAP23, ITPK1, SMARCD1, STON2, SYNJ2, ZNF787, SLC35F5, KCNJ11, ARMCX6, PCDHB5, ADCY5, HSP90AB1, CDC23, SELENOK, HOXB7, KISS1R, RNF20, NUMB, RBM12, ARSD, FADS1,
METTL5, ELP3, PID1, KHNYN, SLC15A1, SLC14A2, BCL11A, BARX2, CPT1B, SLC61A1, REPS2, ZNF266, PRLH, EIF3J, HTR5A, LMAN2L, PSEN2, ACD, EFNA4, REXO1, TMEM82, RBIS, GRIN2C, RHOB, EXOC6B,
THOC7, TULP3, CSDE1, NUDT14, USP43, HYKK, ZNF70, ZNF613, ITPRIP, TTLL4, TRAPPC12, SHPK, UXS1, DNAI7, ABHD13, NHLRC2, GCFC2, SLC22A4, HABP4, PIGC, MIPEP, MROH6, STXBP5, CNOT9, ZMAT5,
MRPS28, NFU1, LYNX1, RMC1, TFE3, PHLDB2, RPGRIP1, POM121L2, PTPRO, GRIK4, RABGAP1L, UBE2T, PHOSPHO1, USF1, EFR3A, CLPX, CDC37L1, NRP1, DLL1, CDCA4, NSL1, CSNK1E, SPATA7, GALNT14, ZNF526,
CTH, ADGRE3, H2BC11, ADAP2, P2RY6, DHRS7, NRN1L, CEPT1, SCN9A, COG4, SRD5A1, ZMAT1, WDR83OS, FMO5, LITAFD, CABCOCO1, TRBV2, MON2, INTS2, ZSCAN31, HYAL3, GNB2, SMIM10L1, HDAC9, LEKR1,
PTBP1, DFFA, MIR1915HG, SLC6A19, PROZ, LOC441493, RNF126, NADK, GLIPR1, ASB2, UTRN, ARMC9, SLC39A10, WFDC2, TRDV3, BICD2, MVK, ACOT7, HECTD3, ERCC6L2, SKP1, REG4, LYL1, RGS2, VIPAS39,
COL20A1, EMC2, PTPMT1, ATP2A2, ABHD14B, MKKS, IER3, GINS3, POLR2K, TMEM87A, ST3GAL3, NSD1, KREMEN2, CAPN9, GJC1, TAF12, CNPY2, PEX12, PRR14L, NDUFA5, UBXN7, COQ9, ZCWPW1, RAMP3, BATF2,
TMED8, KCTD2, CETN3, CROCC, HSP90B1, SPOP, HGD, TRAV16, PAQR9, FNTB, SLC35E3, REEP6, EIF2B4, SORCS2, GRB2, PIGP, DRC2, SLC49A4, NUF2, CCL16, FZD9, POU2F1, CORIN, HCST, NR2C2,
ST6GALNAC3, PPP1R12A, NCKAP1L, SIDT2, ZNF626, OTUD6B, AGAP3, E2F4, TIGD7, LCP2, ALKBH5, ZNF248, FIGN, CCNE2, TMEM106A, C1GALT1, GUCY1A2, AK3, ABL2, CHRNE, PAPOLA, RRM2, TYRO3, PRR18, NECTIN3,
ARSB, KLHL36, FER, UPB1, ZSCAN10, XTBD1, C12orf76, SYCE3, TLR6, PITHD1, GLCE, ETV4, APBA3, RFX3, HAP1, ZBTB17, NSMAF, SFTPC, DDX50, COQ6, PPTC7, REV3L, RNF32, GOLGA4, SHOC2,
KIF16B, CRYM, NSUN3, MED31, TRAPPC6B, MAPK1, PPM1D, DENND1C, DTNBP1, ARHGDIB, TMC8, SF3A2, TMUB1, RAB28, OR4K17, CEP68, CIMIP5, DNASE1L3, BRAF, UBA2, SGCE, HORMAD2, ZFAND3, TMSB4X, MIDEAS,
MT-CO1, BORCS7, TMED6, FGD3, FBXO48, PLCE1, MED13, CREB1, SNAP25, IFITM1, GRWD1, OLFML3, RBMS2, ATP6V1G2, MYPOP, MS4A15, LGI2, SHROOM3, PKDCC, EIF1AX, DSG2, NTAN1, B3GNT3, VEGFA, TNF,
KLRC4-KLRK1, MCL1, AKT2, ENDOU, ALG2, GIMAP8, TRAV29DV5, KSR2, CEP162, CACNA1H, NCAPG, BBX, MPV17L2, ORAI1, CWC15, STRADB, ATP7B, PAK6, ACSF2, UBXN8, SNRNP40, GALNT16, NR1H3, COX20, BAX,
PDE11A, MIS12, POLE, DNAJC14, GINS1, TUFM, SLCO4A1, LRRN3, SPACA5, KRT17, ZNF709, PDZD8, ADPGK, IRF7, CAMSAP3, FZD8, PCDHB16, IGFL4, SPINK2, NCMAP, COL13A1, SRC, METTL2B, MC1R, RHEBL1,
EIF1AY, PODNL1, EPHA2, BRD4, KCNH2, ZNF621, FYB2, MDN1, RNF113A, CDK2AP2, C8orf82, LCN8, MDGA1, FLAD1, AGPAT2, TLL2, INO80B-WBP1, PRTFDC1, MATR3, SEL1L2, BRWD1, SEPTIN3, HSD17B4, GOLPH3, MTG2,
SHISA6, NLN, KREMEN1, PI16, SAMD11, NDST4, SCGB1C2, MMS22L, SLC2A2, IFT38, DOT1L, PHF20, IGHV3-48, STRADA, ADGRG3, ZCCHC2, CTRL, KIAA1328, NUAK2, SLX4IP, IER3IP1, FAAP100, MAPRE1, ITGB1BP2, COL12A1,
MC5R, EPHA7, TRIO, PIGZ, LPAR1, ATP5PD, SLC20A2, SLC7A10, CCDC144NL, TMEM198, WIZ, CREBZF, TIFA, RRAS2, STON1, EXOC3L1, HDAC4, CAPN1, DUS1L, RUSC1, KIFC3, SLC25A23, KMT2D, MYO15B, ZSCAN12,
ACOT1, RPL11, GABPA, CLXN, NREP, TANGO6, MAP2K7, ALKBH3, EPB41L1, KCNAB2, CIDEB, ZNF816, LRRC45, RANBP2, BARD1, ACADL, ZC3H11D, CEACAM21, PTCH2, ANKFY1, RAB3C, HOXC8, PTPRE, PKD2, BBS10,
ITPKC, CPOX, HIGD2A, LZIC, CHERP, PGBD4, MYADM, ST8SIA5, METTL25, OLIG2, PPP1CC, CXCR1, RBFA, HOXD3, PCDHA12, PRRT3, ZNF398, DMTF1, CA5B, URI1, CIP2A, NFE2L3, MOB4, CA1, JCHAIN,
MAT2A, SLC16A13, ZNF396, CD163L1, RABL2B, RAB5A, PURG, ABITRAM, NOX5, MYBL2, ASAH2B, SAMD5, HNRNPUL2, MIIP, RPRD1A, MIOS, AIF1, BCAP31, DCDC2, PAK2, MAGEC3, AP5M1, EOGT, MTUS1, KCND1,
NIPAL3, FAM78B, RPS6KC1, RBX1, SQLE, GID4, CLCN7, PLPP6, SLC39A8, SLC35G2, LTB4R2, DENND2A, PLAC1, TRAM1L1, PARL, ESRRG, CFAP418, MMP24OS, PTMA, FH, STAT5A, SAP25, MOSMO, FUT6, GXYLT1,
TSSK6, FGF8, SMG9, TEX2, SOCS1, DCAKD, GALNT2, BCAN, HS3ST3B1, KDELR2, RBAK, CHD1L, YBEY, SPSB1, CCND1, ABCB9, MAP6D1, IL33, METAP1D, TRAV8-6, SEC14L5, CEP97, XBP1, ZNF316, SLC22A23,
EIF1AD, RIMKLB, TMEM185B, NIPSNAP1, SPTLC3, SLC2A3, SEC11C, COA8, ZNF703, GFOD2, GRP, PTCD3, BUB3, GLRX3, EPS8L2, CYFIP1, UNC50, FAM3C, KBTBD6, STPG1, CFAP57, CPE, MORN4, ALCAM, RECK,
CCDC74B, TRAV6, HDAC2, FHL3, TMEM39A, ZNF429, ZNF93, TRAK1, BUB1B, ZNF614, TMEM50B, IL16, CHRNB1, TMEM101, FTSJ1, LSM8, DIPK1A, NFATC3, BATF3, MARVELD1, PCDHB2, FZD5, KLHL11, FBXO21, TRIM59,
MOB3A, ZNF439, SLC10A4, SCN3B, PNPT1, INTS14, ARHGAP11A, NKAIN2, GTPBP3, LETM2, NDUFAF6, SEPTIN9, HSD17B6, ACTMAP, ILKAP, XPNPEP3, OTULIN, CLDN14, TSPAN14, MED13L, LSM5, NPNT, BRI3BP, TNIP1, CDK9,
GPR6, RPS6KA6, TEX11, FZD2, CRACR2B, CENPW, VN1R2, H2AC25, OLFM2, NXN, UCP2, ST3GAL2, CEMIP2, TOB2, NGFR, EIF4A3, ANKRD10, CTSA, MTSS2, CDCA3, CTC1, RUVBL1, WDR5B, LIN28B, PIP5KL1,
GTPBP8, UTP25, GLMN, CLEC16A, LETMD1, APLP2, CYB561, KDM2A, THOC2, MAP3K21, CLUL1, EYA3, KLHDC4, C1GALT1C1, ELOA, ADO, GFM1, ARHGAP40, MMEL1, DCTPP1, ZNF76, FILIP1, SEC63, ATF6, VPS41,
ACTN3, FNDC5, EIF2AK1, BAG4, SESN1, PTPN23, RAB27A, PPIL2, ZNF354B, HVCN1, NSFL1C, CDCA7L, FUT8, FOLH1, ZNF280A, AMIGO2, SNW1, ATRAID, SEMA4B, ANTXR1, KCNT2, DNAJC17, UPF3B, DEDD2, CREB3L4,
CSH2, RETREG2, CERT1, RASSF7, SUGCT, EID1, ACP6, LRRC34, C4orf46, EMC1, UPF1, ANKRD7, XRCC5, OLFML2B, PRR29, SPEG, ZNF419, PARP11, PGBD2, ATG4B, DMAC2, GSTCD, TMEM158, MTERF4, RECQL4,
SF3A3, PRKAG2, MRPS16, PLPP5, ARL4D, ZNF717, TMEM59, EFR3B, FNDC11, MRPL35, MFSD6, GH1, MASTL, PMVK, FBF1, C2orf92, POLE3, FBRSL1, CENPN, IGFBP2, ZNF37A, PCDHAC1, PPA1, LRP10, RHCG,
NR0B2, PPP1R13L, M6PR, PPFIA1, TBC1D9B, PIKFYVE, CSK, STAR, C5orf24, PDCL, TNFRSF25, METTL24, TUBB3, DUSP10, CFAP61, PIH1D1, HSPA14, KCNJ10, NT5C, PCDHGA3, LRATD1, C6orf52, FTO, MSANTD2, CDC42EP3,
KCNB1, SRSF1, PRELID2, LTBP2, RBM33, SERF2, MID2, GABRB3, SYT17, XYLT2, TMEM231, EFNA2, GET3, ZNF410, GTPBP6, PYGL, CCDC152, ATRN, B4GALNT1, GDAP2, VPS26C, KRTAP9-6, RBMS3, SNRPB, MICOS10-NBL1,
BMPR2, NIPA1, RAB3IP, SPATA4, SLC41A2, DHFR2, GHR, BTG1, RHBG, BTD, RBAK-RBAKDN, ASIC2, ARL4A, NIT2, ZNF862, EPB41L3, FSTL3, CHPT1, VSTM2A, METAP2, ANKRD36B, OGFRL1, DAAM2, GPR176, PRKAA1,
WDR6, IGFLR1, CACNA1C, UNC5B, TDP2, RANGAP1, ETV2, ELFN2, NOP16, PLEKHA1, FSAF1, HS3ST5, OPTN, BROX, PNRC2, JRK, CRISP3, KHDC4, TAL1, RPRD2, CD37, CNTNAP5, NAXD, GLYCTK, COPB1,
MYORG, RBMX, KCNN3, EEIG1, LOXHD1, DHX29, TTC12, BRMS1L, HP1BP3, PVRIG, CYB5R5, EPHB6, NIPA2, MAF, MALRD1, GJB3, SCMH1, HEXIM1, PPP1R12B, FAM76B, NTPCR, PRKACA, PHACTR1, RBM48, NUDT9,
NRGN, PATL1, SEC23A, DDX41, TMBIM6, CCDC81, DAPP1, DICER1, SMIM38, TM9SF4, MLPH, ROMO1, AHSA1, POLDIP3, SCN1A, SELENOS, FSCN2, LRRC37B, ATP5F1C, RELN, EMD, DTD2, SERPINB5, ORC5, ETF1,
MRPL52, GATA4, TGIF2, GYS1, TDH, SLC38A2, GORASP2, TRAF6, HECW1, MUC6, NFKBIB, E2F7, THAP2, C2orf72, FOXRED1, MKS1, DYNLL2, PAQR3, PIK3R1, ARL6IP4, ROCK1, VMAC, RAB42, C1orf159, POLR2J3,
SLCO2B1, FAM218A, GART, SGK3, ARHGEF12, PDCD1LG2, GTF3C3, DNMT3A, NLGN2, CALM3, HMG20B, NBR1, RAB30, WDR97, PACRG, FAM32A, FCER1G, STX12, DDAH2, SCPEP1, MMRN2, TTC16, MCM4, FNBP1, SMARCA1,
MRFAP1L1, SERTAD1, FLNA, GSTP1, NCKIPSD, GALNT1, FBXO30, BAHCC1, APLF, CSF2RA, CHCHD6, ZNF770, POU3F2, ORMDL1, LTBP4, SAP30BP, ADCK1, ALDH3B2, PIP5K1A, CINP, TNFRSF8, MTMR9, CORO2B, COPA, TIGD5,
MTAP, ACBD6, FGF22, PRRX1, KCTD6, BLID, TBCK, MYO5C, SORD, SMPD4, ZNF629, GRB14, CERS5, LONP2, IDE, GNB1L, FAM174A, ATP8A1, GOLGB1, PHPT1, KCNB2, RNF7, USP19, SAXO5, DUSP6,
BEX3, SAGE1, ZNF101, FBXL2, SHISA7, ATXN10, SORBS3, TOMM20, PPP1R26, DHRS4L2, CLEC12B, ZNF516, NPDC1, MAGOHB, ZNF585A, NDUFC1, SFRP5, C2orf42, MIER1, SLC27A5, MYL11, NETO1, DYDC1, EXO5, SPMIP4,
RIIAD1, KCNK12, GTF2H4, BRPF3, TREX1, DYRK2, ZCCHC12, FAM174C, RBM3, MFAP1, AGK, SEC61B, KLHDC3, SLC28A3, PNPLA7, MAP4K2, TCF25, SMIM26, MEAF6, BTBD1, PHC2, SLC3A2, CEP295, FKBPL, ZNF672,
RGL2, ADGRL2, RFC2, TMEM275, DTD1, CHCHD1, POLR3A, COX6B1, WASHC4, TUB, GLRX, C1QL4, PRMT7, PTGS2, EHD1, NEXN, CDC42SE2, LAMA3, ATP5PO, ADISSP, PPP4R3B, USP35, TUT1, ANKS4B, TAMM41,
RIC1, PACS1, UBE2J2, C20orf203, ADRA2A, SLC22A17, PCNT, HIC1, SHISA2, RNF144A, ZFYVE1, MBP, ZNF383, ARID4A, EDEM1, TACC3, SLC6A15, RPRM, UBE2H, PSMB9, LLGL2, SCAMP3, FASTKD5, GCC2, DNAJC3,
ADCYAP1, SMIM39, HEXIM2, CDC42BPB, SPG21, IGLV6-57, DDX25, FAM111A, MKRN2OS, ZFP36L2, ZFYVE28, STRAP, ADH7, CSPP1, SLC2A1, PPP1R8, SLC7A7, RPP38, SEPHS1, ATPSCKMT, SNCA, DVL3, SWSAP1, OPRL1, ASPG,
PRKCG, TBC1D10A, UTP23, PRDX5, DPM3, GPR153, LRRC4C, PEX3, SPIN4, GBF1, KLHL20, BDH2, RASL11B, JOSD2, PHLDB3, AGTPBP1, ASMTL, EMSY, NIBAN3, NME6, PRSS48, LYST, USP12, EXOC3L4, ATF5,
KIF27, LIMD1, KCTD1, HAL, IGFBP5, PACSIN1, IL17RA, GDPGP1, ZNF561, CPSF7, COL6A2, UBXN4, CDCA7, FMR1, GMPS, FAM185A, SPRED1, CCNG1, UBL7, CADPS2, ZNF674, GRHL2, SRSF8, POLD3, NRG1,
PITPNB, FLT3LG, LRRCC1, SNX17, NCLN, MOAP1, ALAD, GALNT13, MARCHF9, GPN3, RPP21, ZNF221, AQP5, CERCAM, SYNGR4, PEX11B, C17orf107, ZFHX2, RNF214, CD300A, CRY2, ACTR3C, DCSTAMP, TSLIG3C, ABHD3,
FBXO32, MATK, SLC25A40, ARHGEF19, GEMIN5, PREP, TK1, PAGR1, UTP4, TCF24, PLGRKT, DIRAS3, C14orf39, NUPR1, DNTTIP2, ZNF736, ZNF714, FCER2, TFPI, GRB10, ALDOA, LAS1L, ACTA2, UBE2V2, DENND4A,
SLC48A1, INO80C, C9, ZNF114, COG7, HARS1, TRMT11, TRDJ1, LTK, NARS1, UBAP2L, TENT5A, PSMD3, WLS, MATN1, STMP1, PEMT, PAF1, EP400, ZNF839, JADE1, EML3, RAD9B, TEX261, MAOA,
COPS7B, BLVRB, ITLN1, MAML2, GPHN, COL14A1, ACBD3, ZNF284, POMP, TRAV10, IFT88, SLIT3, DAB2, ECE2, LRRN1, CCNB2, HS6ST2, TRAJ44, SPOCK2, H2AC12, SETDB1, HDLBP, BMI1, RAD54B, MOXD1,
SATB1, IFNAR1, ACVR1C, ISG20L2, MRRF, CKAP2, FKBP9, CFAP65, FBXO15, TBK1, PIK3C3, C6orf47, RBPJ, HSPA1L, ZNF416, POGK, HFM1, USHBP1, PPME1, UNC79, RHOH, LY6K, MAML3, ENDOG, SEL1L3,
HNRNPH3, RIOK3, HINFP, C3AR1, ARMC5, NUP58, ZNF451, INPP5B, ADAT3, CHMP3, TIMM44, CLIP2, BCL6, HTRA3, RPS5, FAU, BANP, AMER1, SRP9, LLGL1, SLC15A4, EOMES, TFPT, MTMR2, EP300,
HSPA8, HSPA4, ACAP2, CNDP2, IFI27, ZNF57, VAMP1, ITIH5, RAB8A, MINDY2, PLS3, TRABD2A, RFXAP, PRSS35, ZC3H12C, GAS2L1, ARFGEF2, PARD6G, MEST, EDAR, SLC43A1, ACER3, GATAD2A, THSD7A, TOE1
